AT-7519
Homo sapiens, Enrichr library HMS LINCS KinomeScan

Set type: protein targets of a drug or compound
Resource: http://lincs.hms.harvard.edu/kinomescan/

Genes (9):
- CDK11A (cyclin dependent kinase 11A)
- CDK11B (cyclin dependent kinase 11B)
- CDK13 (cyclin dependent kinase 13)
- CDK16 (cyclin dependent kinase 16)
- CDK17 (cyclin dependent kinase 17)
- CDK7 (cyclin dependent kinase 7)
- CDK9 (cyclin dependent kinase 9)
- CDKL5 (cyclin dependent kinase like 5)
- CILK1 (ciliogenesis associated kinase 1)
